GO term: tRNA (adenine) methyltransferase activity
Species: Canis lupus familiaris
Database: Gene Ontology annotations
Description: Catalysis of the reaction: S-adenosyl-L-methionine + tRNA = S-adenosyl-L-homocysteine + tRNA containing methyladenine.
Identifier: GO:0016426
Parent terms: is a tRNA methyltransferase activity; is a S-adenosylmethionine-dependent methyltransferase activity
Child terms with annotated genes: tRNA (cytidine(4)/adenine(4)-2'-O-ribose)-methyltransferase activity (1); tRNA (adenine(9)-N1)-methyltransferase activity (1); tRNA (adenine(58)-N1)-methyltransferase activity (2)
Aspect: molecular function
Evidence codes: IEA electronic annotation

Genes annotated directly (1):
- A0A8I3NFT6: enables, IEA

Further genes annotated to more specific terms (3):
- TRMT61A (tRNA methyltransferase 61A)
- TRMT10C (tRNA methyltransferase 10C, mitochondrial RNase P subunit)
- TRMT13 (tRNA methyltransferase 13 homolog)
